Organism: Homo sapiens
Source: Gene Ontology annotations
Aspect: biological process
Evidence codes: TAS traceable author statement

Genes annotated directly (2):
- EDEM2 (ER degradation enhancing alpha-mannosidase like protein 2): involved in, TAS
- MAN1B1 (mannosidase alpha class 1B member 1): involved in, TAS

GO term: trimming of terminal mannose on C branch
The removal of an alpha-1,2-linked mannose from the C-chain of a glycoprotein oligosaccharide in the endoplasmic reticulum.
Identifier: GO:0036510
Synonyms: glycoprotein mannose trimming on C branch
Parent terms: is a endoplasmic reticulum mannose trimming
